chromosome localization
Arabidopsis thaliana, Gene Ontology annotations

Any process in which a chromosome is transported to, or maintained in, a specific location.

Identifier: GO:0050000
Synonyms: chromosome localisation; establishment and maintenance of chromosome localization; establishment and maintenance of chromosome position
Parent terms: is a organelle localization
Child terms with annotated genes: telomere localization (6); chromosome movement towards spindle pole (1); metaphase chromosome alignment (20); chromosome localization to nuclear envelope involved in homologous chromosome segregation (2); chromosome attachment to the nuclear envelope (2); centromere clustering (1)
Aspect: biological process
Evidence codes: IMP mutant phenotype

Genes annotated directly (1):
- TERT (telomerase reverse transcriptase): acts upstream of or within, IMP PMID:14579127

Further genes annotated to more specific terms (28):
- MAD1 (mitotic checkpoint family protein)
- AT3G60660 (spindle/kinetochore-associated-like protein)
- SCC3 (sister-chromatid cohesion protein 3)
- AT4G40040 (Histone superfamily protein)
- CENP-C (centromere protein C)
- AT5G10390 (Histone superfamily protein)
- AT4G40030 (Histone superfamily protein)
- AT3G27360 (Histone superfamily protein)
- AT5G65360 (Histone superfamily protein)
- AT1G61000 (kinetochore protein)
- SUN2 (SAD1/UNC-84 domain protein 2)
- AT1G75600 (Histone superfamily protein)
- SYN1 (Rad21/Rec8-like family protein)
- AT1G59660 (Nucleoporin autopeptidase)
- SAR1
- HTR12 (Histone superfamily protein)
- AT1G10390 (Nucleoporin autopeptidase)
- SUN1 (SAD1/UNC-84 domain protein 1)
- AT1G09200 (Histone superfamily protein)
- AT4G15890 (binding protein)
- AT5G10400 (Histone superfamily protein)
- AT5G12910 (Histone superfamily protein)
- AT1G13370 (Histone superfamily protein)
- MGH3 (male-gamete-specific histone H3)
- AT1G63540 (hydroxyproline-rich glycoprotein family protein)
- AT1G18550 (ATP binding microtubule motor family protein)
- AT5G10980 (Histone superfamily protein)
- HTR11 (histone 3 11)
